Organism: Rattus norvegicus
Source: Rat Genome Database disease ontology annotations
Evidence codes: ISO sequence orthology

Genes annotated directly (1):
- Rfxap (regulatory factor X-associated protein): ISO from OMIM; ISO from ClinVar PMID:20197681

Disease: MHC CLASS II DEFICIENCY 4
This disease is an autosomal recessive immunodeficiency characterized by the onset of recurrent, persistent infections from birth, resulting in failure to thrive. Infectious agents include bacteria, viruses, fungi, and protozoa, usually affecting the respiratory and gastrointestinal tract. Laboratory studies show decreased CD4+ T cells, hypogammaglobulinemia, an inverted CD4:CD8 ratio, and absence of MHC type II antigens (HLA-DR, -DQ, and DP) on the surface of antigen-presenting cells.
Identifier: DOID:9006674
Synonyms: BARE LYMPHOCYTE SYNDROME, TYPE II, COMPLEMENTATION GROUP D; MHC2D4
Parent terms: is a MHC class II deficiency
